Organism: Homo sapiens
Source: Harmonizome dataset HMDB Metabolites of Enzymes
Set type: metabolite
Association: protein-metabolite associations by manual literature curation
Measurement: association by literature curation

Genes (77):
ABCB4 APOA5 ARFGAP1 ATP10A ATP10B ATP10D ATP11A ATP11B ATP11C ATP8A1 ATP8A2 ATP8B1 ATP8B2 ATP8B3 ATP8B4 ATP9A BDH1 CEPT1 CHKA CHPT1 CLC LCAT LPCAT1 LPCAT2 LPCAT3
LRAT LYPLA1 LYPLA2 MOGAT2 PCTP PCYT1A PCYT1B PEBP1 PEBP4 PEMT PITPNA PITPNB PITPNM1 PITPNM2 PITPNM3 PLA2G10 PLA2G12A PLA2G12B PLA2G15 PLA2G1B PLA2G2A PLA2G2C PLA2G2D PLA2G2E PLA2G2F
PLA2G3 PLA2G4A PLA2G4B PLA2G4C PLA2G4D PLA2G4E PLA2G4F PLA2G5 PLA2G6 PLB1 PLCD3 PLD1 PLD2 PLD3 PLD4 PLD6 PLSCR1 PLSCR2 PLSCR3 PLSCR4 PLSCR5 PLTP PNPLA6 PTDSS1 SCGB1A1
SGMS1 SGMS2

Set: PC(22:5(7Z,10Z,13Z,16Z,19Z)/22:4(7Z,10Z,13Z,16Z))
Link: http://www.hmdb.ca/metabolites/HMDB08712
